Organism: Homo sapiens
Source: Enrichr
Each entry lists genes read from a pathway figure of a published paper.

PMC2724780 F1: CASP9, BAD, CASP3, FADD, BID
PMC2724989 F1: MAVS, RNASEL, TBK1, TRAF6, FADD, TRAF3, TRAF2, TANK
PMC2725943 F7: SMO, SUFU, PTCH1, SPOP, GLI2, GLI1, GLI3
PMC2726781 F1: APP, PIGR, M6PR, VPS35, VPS29
PMC2726954 F2: AKT1, AKT2, PTEN, IGF1, PDK1, IGF1R, SGK1
PMC2992472 F4: CREBBP, BCL11B, BCL2L1, BAX, FADD, TNFSF10, SPP1
PMC7426366 F3: IRS1, PLP2, FGF21, CD36, CERS1
PMC2728144 F6: CXCR4, PI3, TSC2, EIF4E, MTOR
PMC7422669 F1: TGFB1, CXCR3, MERTK, GAS6, CX3CL1
PMC2082128 F7: ST8SIA1, ST8SIA3, ST3GAL5, ST8SIA5, B3GALT4, B4GALNT1, ST3GAL2
PMC2729687 F2: APC, CD28, PTPN22, CTLA4, FOXP3
PMC2729812 F1: MMP7, ADAM17, MMP2, ADAM12, TGFA, HBEGF
PMC2729995 F1: DIABLO, FAS, TRADD, BCL2, FADD, TNF, BID
PMC4821380 F1: IRS1, PTEN, TSC2, TSC1, GRB2, MTOR, EGFR, IGF1R
PMC2731131 F10: MYD88, CAT, FADD, BID, TLR4
PMC2731733 F5: FARP2, GSK3B, CAT, TRAF3, HRAS, SHE, CDC42
PMC2733082 F2: IRF1, STAT1, TYR, JAK1, JAK2
PMC2733795 F4: SOCS3, SOCS1, STAT3, IL6R, TYK2, PIAS3
PMC2735462 F3: CYLD, MAVS, IRF3, TRADD, TANK
PMC2735600 F7: GSK3B, APC, WNT3A, LRP6, LRP5
PMC2735908 F8: WNK1, DCT, WNK4, OSR1, SGK1, PDK2
PMC2736203 F2: PCNA, CDK2, ATM, OXT, ATR
PMC4256489 F5: FAS, RPE, MMAA, FGD1, TKT, INHA, SDHA
PMC2737000 F6: AR, SVIL, BAG1, PLAGL1, PTGS1, HSD11B1
PMC2737093 F6: MMP24, SMAD3, EGR1, SMAD2, CCN2
PMC2737270 F1: ATG3, ALG5, ATG10, ALG12, ATG7, ATG12
PMC6324838 F1: TLR2, MYD88, IL6, TLR9, NOD2, CXCL1, TLR4, TLR3
PMC5860944 F2: PCNA, NF1, LIF, PTEN, EGFR
PMC4278302 F6: DAXX, FAS, GAPDH-PS15, BRCA1, GAPDH
PMC2742584 F7: RFC4, RFC5, RFC2, RFC3, MRE11, ATM, RAD50, WDHD1
PMC6639181 F9: ATF3, XBP1, CDK4, ATF6, MTOR, ATF4
PMC2743287 F5: RPE, ELN, SDHC, TKT, SDHA
PMC2743781 F3: NMNAT2, NAMPT, NMNAT1, NMNAT3, SIRT1
PMC2744278 F3: GSK3B, BAD, PTEN, GRB2, MTOR, MDM2
PMC2744640 F4: SP1, MTIF2, TFAM, NRF1, PGC
PMC4797633 F1: CR1, C4B, C5, CD59B, TCN1, CD59, C4A, C3
PMC2746238 F2: CCR2, MYD88, TBK1, TLR9, TLR8, TLR7, TLR4, TLR3
PMC2746245 F6: CCR2, CXCR4, CXCR3, TRPV1, NGF, CCR5, TLR3
PMC2746747 F1: SMAD3, SMAD2, PAK2, SMAD4, SMAD1, CCN2, TGFBR1
PMC4152724 F1: CD86, CD4, APC, IFNG, CD80, CD28, CTLA4

Collection: PFOCR Pathways 2023
